355 min post first-cleavage Ce
Caenorhabditis elegans, WormBase development annotations

The time period encompassing the 355th minute post first cleavage at 20 Centigrade with respect to Sulston's lineage tree.

Identifier: WBls:0000466
Parent terms: is a occurrent; is a C. elegans life stage occurring during bean embryo; part of bean embryo Ce

Genes expressed at this stage: WBPaper00040986 (57):
alr-1, ama-1, attf-4, C25D7.10, C50F7.5, cdc-5L, ceh-16, ceh-21, ceh-41, ceh-43, ceh-6, cep-1, cnd-1, dhhc-10, die-1, dsl-1, egl-27, egl-5, elt-1, elt-6, eor-1, F21D5.9, fkh-4, gadr-1, ges-1,
glp-1, lin-26, lin-32, lin-39, lsy-27, mab-5, madf-10, mnm-2, moe-3, myrf-2, nfyb-1, nhr-171, nhr-23, nhr-25, nhr-49, nhr-68, nhr-69, pal-1, pgp-3, pha-4, R144.3, rad-54.L2, rbm-26, saeg-2, sdz-28,
sup-37, swsn-7, tbx-8, tps-2, ttx-3, unc-130, zip-8
